SCH772984
Homo sapiens, Probes & Drugs

Targets (5):
- MAP2K2 (mitogen-activated protein kinase kinase 2): cellular pActivity 8.05
- MAPK3 (mitogen-activated protein kinase 3): inhibitor; biochemical pActivity 8.4
- MAPK1 (mitogen-activated protein kinase 1): inhibitor; biochemical pActivity 8.7; cellular pActivity 8.05
- MAP2K1 (mitogen-activated protein kinase kinase 1): cellular pActivity 8.05
- MAPK6 (mitogen-activated protein kinase 6): biochemical pActivity 4.84
